spermatogenic failure 14
Rattus norvegicus, Alliance of Genome Resources disease annotations

A spermatogenic failure that is characterized by male infertility due to azoospermia with sperm maturation arrest in the spermatid stage that has material basis in mutation in the ZMYND15 gene on chromosome 17p13.

Identifier: DOID:0070179
Synonyms: SPGF14
Parent terms: is a autosomal recessive disease; is a spermatogenic failure; is a azoospermia
Evidence codes: IEA electronic annotation

Associated genes (1):
- Zmynd15 (zinc finger, MYND-type containing 15): implicated via orthology, IEA based on ZMYND15 (Hsa)
